GOMF_U4ATAC_SNRNA_BINDING
Mus musculus, MSigDB 2026.2.Mm, GO molecular function

U4atac snRNA binding

Exact source: GO:0030622

Members (29):
Gm26044, Gm23031, Gm24274, Gm26249, Gm22713, Gm24922, Gm23494, Snu13, Gm23109, Gm25309, Gm25542, Gm22031, Gm23664, Gm24833, Gm23879, Gm24940, Gm22534, Gm24831, Gm25541, Gm25338, Gm23336, Gm23441, Gm23226, Prpf31, Gm26007,
Gm26473, Gm22105, Gm26357, Gemin5
